# PMC7299312-pgen.1008601.s017.xlsx-Endo I DM DE association-Unnamed 5 DMPK

Organism: Homo sapiens
Source: Enrichr library Rummagene kinases
Set type: gene sets mined from supplementary tables of open-access papers
Resource: https://rummagene.com/

Genes (66):
- SIGLEC6 (sialic acid binding Ig like lectin 6)
- SENP1 (SUMO specific peptidase 1)
- TAB2 (TGF-beta activated kinase 1 (MAP3K7) binding protein 2)
- NT5DC1 (5'-nucleotidase domain containing 1)
- NEBL (nebulette)
- BTAF1 (B-TFIID TATA-box binding protein associated factor 1)
- ABCA5 (ATP binding cassette subfamily A member 5)
- SERF1A (small EDRK-rich factor 1A)
- PSMC2 (proteasome 26S subunit, ATPase 2)
- DARS1 (aspartyl-tRNA synthetase 1)
- SETDB2 (SET domain bifurcated histone lysine methyltransferase 2)
- CSMD2 (CUB and Sushi multiple domains 2)
- CD33 (CD33 molecule)
- CERKL (CERK like autophagy regulator)
- ASCC3 (activating signal cointegrator 1 complex subunit 3)
- ZNF91 (zinc finger protein 91)
- ZNF99 (zinc finger protein 99)
- EPYC (epiphycan)
- NTM (neurotrimin)
- SERF1B (small EDRK-rich factor 1B)
- TASOR (transcription activation suppressor)
- SEMA3C (semaphorin 3C)
- SNTG1 (syntrophin gamma 1)
- ZNF107 (zinc finger protein 107)
- PPP2R5A (protein phosphatase 2 regulatory subunit B'alpha)
- RRH (retinal pigment epithelium-derived rhodopsin homolog)
- PRRG4 (proline rich and Gla domain 4)
- CASZ1 (castor zinc finger 1)
- LYG2 (lysozyme g2)
- LRRTM4 (leucine rich repeat transmembrane neuronal 4)
- PIEZO2 (piezo type mechanosensitive ion channel component 2)
- ROCK2 (Rho associated coiled-coil containing protein kinase 2)
- FAF1 (Fas associated factor 1)
- ATF2 (activating transcription factor 2)
- ZDHHC15 (zDHHC palmitoyltransferase 15)
- RALGAPA1 (Ral GTPase activating protein catalytic subunit alpha 1)
- ATP9B (ATPase phospholipid transporting 9B)
- POT1 (protection of telomeres 1)
- LYST (lysosomal trafficking regulator)
- MECOM (MDS1 and EVI1 complex locus)
- DIAPH2 (diaphanous related formin 2)
- ZNF208 (zinc finger protein 208)
- TSBP1 (testis expressed basic protein 1)
- CAMTA1 (calmodulin binding transcription activator 1)
- DKK3 (dickkopf Wnt signaling pathway inhibitor 3)
- NIT2 (nitrilase family member 2)
- PDE7B (phosphodiesterase 7B)
- HS2ST1 (heparan sulfate 2-O-sulfotransferase 1)
- TXNL1 (thioredoxin like 1)
- MLLT10 (MLLT10 histone lysine methyltransferase DOT1L cofactor)
- PRRG1 (proline rich and Gla domain 1)
- CDH18 (cadherin 18)
- ADGRL3 (adhesion G protein-coupled receptor L3)
- EPHA3 (EPH receptor A3)
- MAB21L1 (mab-21 like 1)
- AGTPBP1 (ATP/GTP binding carboxypeptidase 1)
- ZNF729 (zinc finger protein 729)
- MGA (MAX dimerization protein MGA)
- LIPF (lipase F, gastric type)
- PRKD3 (protein kinase D3)
- PCDHGA11 (protocadherin gamma subfamily A, 11)
- FRK (fyn related Src family tyrosine kinase)
- UBE2V2 (ubiquitin conjugating enzyme E2 V2)
- PROS1 (protein S)
- FAM184A (family with sequence similarity 184 member A)
- HSD17B4 (hydroxysteroid 17-beta dehydrogenase 4)

Study: PMC7299312
